Organism: Homo sapiens
Source: Enrichr library Rare Diseases GeneRIF ARCHS4 Predictions
Set type: genes associated with a disease
Resource: https://www.ncbi.nlm.nih.gov/gene/about-generif

Genes (200):
LRP1, ZDHHC5, NFE2L1, PHRF1, NAGLU, CCDC71, ERF, TNIP1, PLCB3, CEBPB, EFEMP2, SNX9, CLIC4, PLEKHM2, OSMR, GANAB, MOGS, CAPNS1, TLN1, MYOF, SBNO2, PXDC1, SPSB1, NDST1, RRBP1,
CDC42BPB, CAPZB, GAS6, UPF1, DRAM1, GNS, FLII, ACTR2, RAPGEF1, MMP14, KHNYN, CALR, TAOK2, P4HB, INPPL1, SH3PXD2B, TRIM25, ADAM9, SEC61A1, SELENON, CDC50A, HDLBP, TICAM1, TPM4, GRN,
SEPTIN9, MVP, KDM5C, ADGRA2, TRIP12, SLC16A3, BLTP2, MLEC, CHMP4B, ITGB1, ZFP91, MINK1, SURF4, MYH9, EHBP1L1, MXRA8, ZYX, PLXND1, ACTN4, CHPF2, OGFR, ZC3H7B, CNOT12, B4GALT5, ELF4,
GAK, NFKB2, CTNNA1, HEG1, MYO1C, TRAM2, ACIN1, EMILIN1, ANXA11, ISY1-RAB43, LRP10, SZRD1, SCARF2, SPHK1, PACSIN2, UBE2Z, CTSZ, PLXNB2, EHD2, ECE1, CMTR1, SMG5, FLNA, SLC38A10, ATP13A3,
ARHGAP31, GNAI2, LMNA, LTBP2, ARHGEF11, TMEM63B, PLOD3, EIF4G1, ANKRD52, FURIN, PALM2AKAP2, PICALM, DNM2, TMBIM1, CAPN2, CTDSP2, TMEM214, NOP9, ABCD1, IER3, PDIA3, RAD23B, FAM20C, CARM1, MYO9B,
HEXB, ABL1, COL6A2, LRRC59, AKT1, GRINA, WDR1, SCAF1, TBC1D2B, SERPINH1, ENG, CD81, ARHGEF2, TNFRSF1A, RAB5C, MYO1E, LAMB2, CRTAP, SHC1, TRIP10, ITGB5, NUCB1, KIRREL1, TGOLN2, LAMC1,
GPR107, FAM120A, PPARD, BCL3, GAA, COPG1, SUPT6H, MAPKAPK2, CYFIP1, TIMP2, SLC12A4, NIBAN2, NOTCH2, RAB35, TTYH3, GALNT2, CLCN7, TMEM127, LASP1, INF2, PLOD1, ABCC1, IL13RA1, CAST, MAN2B1,
TNS3, TPCN1, FOSL2, LAMP1, SDF4, MRC2, SLC4A2, MGAT1, WDR81, PNPLA6, FKBP10, TFE3, TM9SF3, MGAT4B, NBL1, IGF2R, GNG12, COL6A1, RCN3, SNX33, ACTN1, SRC, ANXA5, APH1A, SLC39A7

Gene list: Malignant fibrous histiocytoma
